behavioral response to starvation
Sus scrofa, Gene Ontology annotations

Any process that results in a change in the behavior of an organism as a result of deprivation of nourishment.

Identifier: GO:0042595
Synonyms: behavioural response to starvation
Parent terms: is a response to starvation
Aspect: biological process
Evidence codes: IBA biological aspect of ancestor

Genes annotated directly (1):
- GALP (galanin like peptide): involved in, IBA
